# myeloproliferative neoplasm

Organism: Caenorhabditis elegans
Source: Alliance of Genome Resources disease annotations
Evidence codes: IEA electronic annotation

A myeloid neoplasm that is characterized by a group of slow growing blood cancers in which large numbers of abnormal red blood cells, white blood cells, or platelets grow and spread in the bone marrow and the peripheral blood.

Associated genes (3):
- F59F5.3 (Protein kinase domain-containing protein): implicated via orthology, IEA based on PDGFRB (Hsa), Pdgfrb (Mmu)
- sacy-1 (RNA helicase): implicated via orthology, IEA based on DDX41 (Hsa)
- sli-1 (E3 ubiquitin-protein ligase CBL): implicated via orthology, IEA based on cbl (Dre)

Further genes annotated to more specific terms (12):
scav-5 scav-1 scav-2 scav-3 elt-1 crt-1 gsr-1 ced-9 scav-4 gst-10 scav-6 gst-23

Identifier: DOID:2226
Synonyms: chronic myeloproliferative disease; chronic myeloproliferative disorder; CMPD; CMPD, U; Myeloproliferative Neoplasms
Parent terms: is a myeloid neoplasm
Child terms with annotated genes: transient myeloproliferative syndrome (1); essential thrombocythemia (7); polycythemia vera (10)
